# dental fluorosis

Organism: Xenopus tropicalis
Source: Alliance of Genome Resources disease annotations
Evidence codes: IEA electronic annotation

A tooth disease characterized by enamel discoloration resulting from excess fluoride ingestion during tooth formation.

Associated genes (4):
- mfn1 (mitofusin 1): marker via orthology, IEA based on Mfn1 (Rno)
- fis1 (fission, mitochondrial 1): marker via orthology, IEA based on Fis1 (Rno)
- dnm1l (dynamin 1-like): marker via orthology, IEA based on Dnm1l (Rno)
- clcn3 (chloride channel, voltage-sensitive 3): implicated via orthology, IEA based on clcn3 (Dre)

Identifier: DOID:13711
Synonyms: Dental Fluoroses; intrinsic enamel discolouration of fluorosis; Mottled Enamel; Mottled Enamels; mottled teeth; mottling of enamel
Parent terms: is a tooth disease
